Organism: Xenopus laevis
Source: Gene Ontology annotations
Aspect: molecular function
Evidence codes: IEA electronic annotation

Genes annotated directly (2):
- acadsb.L: enables, IEA
- acads.L: enables, IEA

Further genes annotated to more specific terms (1):
acad8.L

GO term: short-chain fatty acyl-CoA dehydrogenase activity
Catalysis of the reaction: a short-chain 2,3-saturated fatty acyl-CoA + H+ + oxidized [electron-transfer flavoprotein] = a short-chain (2E)-enoyl-CoA + reduced [electron-transfer flavoprotein]. A short-chain fatty acid has an aliphatic tail containing fewer than 6 carbons.
Identifier: GO:0016937
Synonyms: short-chain acyl CoA dehydrogenase; short-chain-acyl-CoA dehydrogenase activity
Parent terms: is a acyl-CoA dehydrogenase activity
Child terms with annotated genes: short-chain 2-methyl fatty acyl-CoA dehydrogenase activity (2)
